# positive regulation of hippo signaling (GO:0035332)

Organism: Drosophila melanogaster
Source: FlyEnrichr library GO Biological Process GeneRIF Predicted zscore
Set type: genes predicted for the term from their co-expression with genes already linked to it

Genes (25):
- emb (embargoed)
- mld (molting defective)
- E2f1 (E2F transcription factor 1)
- Akt (Akt kinase)
- Rab35 (Rab35)
- Nup154 (Nucleoporin 154kD)
- Tis11 (Tis11 zinc finger protein)
- pds5 (precocious dissociation of sisters 5)
- ena (enabled)
- wge (winged eye)
- Vang (Van Gogh)
- aop (anterior open)
- hep (hemipterous)
- aux (auxilin)
- Bub1 (Bub1 kinase)
- cnk (connector enhancer of ksr)
- CycY (Cyclin Y)
- Su(z)12 (Su(z)12)
- Ge-1 (Ge-1)
- trr (trithorax-related)
- sqd (squid)
- Spc105R (Spc105-related)
- kuz (kuzbanian)
- scny (scrawny)
- Pak3 (Pak3)
